# heterotrimeric G-protein binding

Organism: Gallus gallus
Source: Gene Ontology annotations
Aspect: molecular function
Evidence codes: IC inferred by curator; IEA electronic annotation

Binding to a heterotrimeric G-protein.

Genes annotated directly (1):
- OPN5 (opsin 5): enables, IC PMID:21135214

Genes annotated directly: enables, IEA (4):
- ADRA2A (adrenoceptor alpha 2A)
- CAV2 (caveolin 2)
- CETN4 (centrin 4)
- DRD2 (dopamine receptor D2)

Identifier: GO:0032795
Parent terms: is a protein-containing complex binding
